Organism: Sus scrofa
Source: Gene Ontology annotations
Aspect: biological process
Evidence codes: IEA electronic annotation; ISS sequence or structural similarity

Genes annotated directly (1):
- UCP2 (uncoupling protein 2): involved in, IEA; ISS

Further genes annotated to more specific terms (19):
- LRRC8A (leucine rich repeat containing 8 VRAC subunit A)
- LRRC8B (leucine rich repeat containing 8 VRAC subunit B)
- LRRC8D (leucine rich repeat containing 8 VRAC subunit D)
- LRRC8E (leucine rich repeat containing 8 VRAC subunit E)
- SLC13A2 (solute carrier family 13 member 2)
- SLC13A5 (solute carrier family 13 member 5)
- SLC1A1 (solute carrier family 1 member 1)
- SLC1A2 (solute carrier family 1 member 2)
- SLC1A3 (solute carrier family 1 member 3)
- SLC1A4 (solute carrier family 1 member 4)
- SLC1A5 (solute carrier family 1 member 5)
- SLC1A6 (solute carrier family 1 member 6)
- SLC1A7 (solute carrier family 1 member 7)
- SLC25A10 (solute carrier family 25 member 10)
- SLC25A12 (solute carrier family 25 member 12)
- SLC25A13 (solute carrier family 25 member 13)
- SLC25A22 (solute carrier family 25 member 22)
- SLC3A1 (solute carrier family 3 member 1)
- SLC7A13 (solute carrier family 7 member 13)

GO term: C4-dicarboxylate transport
The directed movement of a C4-dicarboxylate into, out of or within a cell, or between cells, by means of some agent such as a transporter or pore. A C4-dicarboxylate is the anion of a dicarboxylic acid that contains four carbon atoms.
Identifier: GO:0015740
Parent terms: is a dicarboxylic acid transport
Child terms with annotated genes: oxaloacetate transport (3); fumarate transport (2); malate transport (2); succinate transport (3); aspartate transmembrane transport (17)
